Disease: Maffucci syndrome
Species: Homo sapiens
Database: GenCC gene-disease validity submissions
Identifier: MONDO:0013808

Genes (1):
- IDH1 (isocitrate dehydrogenase (NADP(+)) 1): limited (autosomal dominant, Ambry Genetics)
